5'-flap endonuclease activity
Aspergillus nidulans FGSC A4, Gene Ontology annotations

Catalysis of the cleavage of a 5' flap structure in DNA, but not other DNA structures; processes the 5' ends of Okazaki fragments in lagging strand DNA synthesis.

Identifier: GO:0017108
Synonyms: 5' flap endonuclease activity
Parent terms: is a DNA endonuclease activity, producing 5'-phosphomonoesters; is a flap endonuclease activity
Aspect: molecular function
Evidence codes: IBA biological aspect of ancestor; IEA electronic annotation

Genes annotated directly (4):
- ANIA_03653 (bifunctional ATP-dependent DNA helicase/ssDNA endodeoxyribonuclease DNA2): enables, IBA; IEA
- slx4 (protein slx4): enables, IEA
- fen1 (multifunctional nuclease RAD27): enables, IBA; IEA
- slx1: enables, IBA; IEA

Genes annotated directly: enables, IBA (4):
- ANIA_03035 (putative exonuclease)
- ANIA_03186 (crossover junction endodeoxyribonuclease)
- ANIA_05216 (ssDNA endodeoxyribonuclease RAD2)
- ANIA_06678 (fanconi-associated nuclease 1)
